telomerase holoenzyme complex
Saccharomyces cerevisiae S288C, Gene Ontology annotations

Telomerase is a ribonucleoprotein enzyme complex, with a minimal catalytic core composed of a catalytic reverse transcriptase subunit and an RNA subunit that provides the template for telomeric DNA addition. In vivo, the holoenzyme complex often contains additional subunits.

Identifier: GO:0005697
Parent terms: is a nuclear protein-containing complex; is a catalytic complex; is a ribonucleoprotein complex
Child terms with annotated genes: telomerase catalytic core complex (2)
Aspect: cellular component
Evidence codes: IBA biological aspect of ancestor; IDA direct assay; IEA electronic annotation; NAS non-traceable author statement

Genes annotated directly (10):
- EBS1 (Ebs1p): part of, IBA
- ESL1 (Esl1p): part of, IBA
- ESL2 (Esl2p): part of, IBA
- EST1 (Est1p): part of, NAS PMID:10506558; IDA PMID:10898986; IBA
- EST2 (telomerase reverse transcriptase): part of, NAS PMID:10506558; IDA PMID:10898986
- EST3 (telomerase subunit EST3): part of, NAS PMID:10506558; IDA PMID:10898986; IEA
- POP1 (ribonuclease P/MRP protein subunit POP1): part of, IDA PMID:27156450
- POP6 (ribonuclease P/MRP protein subunit POP6): part of, IDA PMID:27156450
- POP7 (ribonuclease P/MRP protein subunit POP7): part of, IDA PMID:27156450
- TLC1 (ncRNA): part of, IDA PMID:10898986
